protein import into the intermembrane space via the disulfide relay system
Xenopus laevis, Gene Ontology annotations

The import of small cysteine-containing proteins from the cytosol across the outer mitochondrial membrane via the TOM complex driven by oxidative folding.

Identifier: GO:0160203
Synonyms: MIA pathway; mitochondrial disulfide relay system; mitochondrial intermembrane space assembly pathway
Parent terms: is a protein import into mitochondrial intermembrane space
Aspect: biological process
Evidence codes: ISS sequence or structural similarity

Genes annotated directly (2):
- chchd4.S (coiled-coil-helix-coiled-coil-helix domain containing 4 S homeolog): acts upstream of or within, ISS
- chchd4.L (coiled-coil-helix-coiled-coil-helix domain containing 4 L homeolog): acts upstream of or within, ISS
